# csl

Organism: Homo sapiens
Source: Harmonizome dataset GeneRIF Biological Term Annotations
Set type: biological term
Association: gene-biological term associations from literature-supported statements describing functions of genes
Measurement: association by literature curation

Genes (10):
- CACNA1C (calcium voltage-gated channel subunit alpha1 C)
- CAST (calpastatin)
- DPH3 (diphthamide biosynthesis 3)
- MAML1 (mastermind like transcriptional coactivator 1)
- NOTCH1 (notch receptor 1)
- NOTCH2 (notch receptor 2)
- NOTCH3 (notch receptor 3)
- NOTCH4 (notch receptor 4)
- PTEN (phosphatase and tensin homolog)
- RBPJ (recombination signal binding protein for immunoglobulin kappa J region)
